# regulation of transmission of nerve impulse

Organism: Homo sapiens
Source: Gene Ontology annotations
Aspect: biological process
Evidence codes: IEA electronic annotation

Any process that modulates the frequency, rate or extent of transmission of a nerve impulse, the sequential electrochemical polarization and depolarization that travels across the membrane of a neuron in response to stimulation.

Genes annotated directly (2):
- GHRL (ghrelin and obestatin prepropeptide): involved in, IEA
- GHSR (growth hormone secretagogue receptor): involved in, IEA

Further genes annotated to more specific terms (18):
- MTNR1B (melatonin receptor 1B)
- HCRT (hypocretin neuropeptide precursor)
- UNC80 (unc-80 subunit of NALCN channel complex)
- CARTPT (CART prepropeptide)
- NPY2R (neuropeptide Y receptor Y2)
- UNC79 (unc-79 subunit of NALCN channel complex)
- GLRA1 (glycine receptor alpha 1)
- AVP (arginine vasopressin)
- ITGA2 (integrin subunit alpha 2)
- CHRNB4 (cholinergic receptor nicotinic beta 4 subunit)
- TRPA1 (transient receptor potential cation channel subfamily A member 1)
- NALCN (sodium leak channel, non-selective)
- GRP (gastrin releasing peptide)
- FMR1 (fragile X messenger ribonucleoprotein 1)
- FGF12 (fibroblast growth factor 12)
- GBA1 (glucosylceramidase beta 1)
- NALF1 (NALCN channel auxiliary factor 1)
- AVPR1A (arginine vasopressin receptor 1A)

Identifier: GO:0051969
Synonyms: regulation of conduction of nerve impulse
Parent terms: is a regulation of cell communication; is a regulation of nervous system process
Regulates: regulates transmission of nerve impulse
Child terms with annotated genes: negative regulation of transmission of nerve impulse (7); positive regulation of transmission of nerve impulse (6); regulation of neuronal action potential (10)
